# A204

Organism: Homo sapiens
Source: Harmonizome dataset CCLE Cell Line Gene CNV Profiles
Set type: cell line
Association: gene-cell line associations by copy number variation of gene across cell lines
Measurement: copy number variation by microarray

High copy number (19):
- ERBB3 (erb-b2 receptor tyrosine kinase 3)
- RNF103-CHMP3 (RNF103-CHMP3 readthrough)
- RMND5A (required for meiotic nuclear division 5 homolog A)
- TPGS1 (tubulin polyglutamylase complex subunit 1)
- CIMAP1D (CIMAP1 family member D)
- MADCAM1 (mucosal vascular addressin cell adhesion molecule 1)
- BCL11B (BCL11 transcription factor B)
- NKAIN2 (sodium/potassium transporting ATPase interacting 2)
- MIR125B1 (microRNA 125b-1)
- MIR100HG (mir-100-let-7a-2-mir-125b-1 cluster host gene)
- NRG1 (neuregulin 1)
- LY86-AS1 (LY86 antisense RNA 1)
- MIR222 (microRNA 222)
- MIR221 (microRNA 221)
- DLG5 (discs large MAGUK scaffold protein 5)
- PRKX (protein kinase cAMP-dependent X-linked catalytic subunit)
- MIR100 (microRNA 100)
- MIRLET7A2 (microRNA let-7a-2)
- BLID (BH3-like motif containing, cell death inducer)

Low copy number (79):
MTCL2, SMG6, LRRC72, ACIN1, C14orf119, TRAPPC3L, COL19A1, ADAM19, MIR548AC, LUZP1, ADAMTS12, GLI3, POM121L9P, ARNT2, SUSD2, GGT5, LOC284009, CYTOR, IL1RAP, CHKB, KLF7, IP6K3, FBXW4P1, CES5AP1, ZDHHC8BP,
FGFR1, ZNF70, VPREB3, MMP11, CHCHD10, C22orf15, DRICH1, RSPH14, GNAZ, SLC2A11, MIF, MIF-AS1, DERL3, RGL4, IGLL1, ARHGEF34P, OR2A7, SNORD115-4, HLA-DQB2, GUSBP11, TOP3B, PPM1F, SNORD115-6, BMS1P20, YPEL1,
SPATA31A1, SNORD115-7, CABIN1, MIPEPP3, MIR301B, MIR130B, HIC2, RAB36, VPREB1, TPTE2P1, SDF2L1, SNORD115-8, TMEM191C, TAF4, FAM153A, YDJC, UBE2L3, PPIL2, PRKG1, CCDC116, OR2T3, MAPK1, PTPRK, CPT1B, CHKB-CPT1B,
PI4KAP2, SNORD115-12, SNORD115-5, SNORD115-9
